Bone U2-OS BTO:0001938 MEM BioRep1 heavy
Homo sapiens, Enrichr library ProteomicsDB 2020

Set type: proteins with high abundance in a cell line or tissue by mass spectrometry
Resource: https://www.proteomicsdb.org/

Genes (194):
PEX11B, CASZ1, GTF2IRD1, PLXNA2, FAM162A, MIMS1, SNX14, RPL34, DNASE2, SYNGR1, S100A10, MRPS31, H1-10, MRPL51, MANSC1, RPL31, RPS20, MRPL30, SENP6, PRAF2, FKBP2, ACOT13, MASP2, CKS1B, HSPE1,
LMTK2, SRXN1, MRPL57, RPL23A, NEDD8, LARP6, TNRC18, CHCHD1, RPS21, RPL15, NDEL1, TXN2, RPS14, LYRM7, RPS25, MRPL27, RPL24, RPL27A, MRPL32, BNIP3L, MRPL20, RPL10A, RPL35, CNEP1R1, SLIRP,
RPS13, AHDC1, ZBTB2, DYNLT1, NUCKS1, MRPS33, POTEF, ORMDL3, TTC21B, POLI, SUB1, RPL17, COX20, MRPL33, RPL27, BARD1, CISD2, BAX, RPS26, RPS28, USP40, SCP2, FAAP100, GNG12, CGGBP1,
LAMTOR3, RPL22, EVI5, SNRPF, BET1, RPL19, NENF, SERPINE2, GRB10, SIK2, RPS16, LLPH, RPS27L, RPS11, TSPYL5, RPS10, RPL28, CDC42EP4, ERH, MRPS21, PRSS3, NUDT1, REEP5, PHF21A, NME3,
MICALL2, DPM3, EPC1, FXN, SEC61B, RPL29, HINT2, CYB5A, DYNLL2, RPL21, SREBF2, SRP14, PXMP2, RPS15A, RPL32, MRPL14, ADAT1, LYRM4, KDM6A, KRTCAP2, DYNLL1, SEC11A, PHF12, MRPS17, RGL2,
RPS27, MT-ATP8, TMEM33, FBXO11, SDF2L1, TRERF1, SNRPE, REST, PRR11, MGST1, RPL8, RPL13A, RPS9, NME2, RPL38, TPCN1, MCFD2, PDYN, CMC1, RPL13, PPP4R3B, ARL6IP1, RPL22L1, RPS18, ARHGAP39,
RPL30, LYST, STARD13, FAM32A, HIGD1A, TNRC6C, MRPS14, MIF, SSR4, RPS23, RPL36, ITGB8, MRPS24, CDC42EP1, RPL18, BCOR, FAU, LATS1, MRPL49, IER3IP1, BRK1, SPCS1, RPL35A, POLR2L, ATP5MG,
ATP5ME, SEC61G, CRIP2, SRP9, FCER1G, PXMP4, NPM1, PCBD1, TBX3, DAD1, RPS19, CISD1, RPL23, CSPP1, ZFP91, TUSC2, SVIP, RPS24, CBFA2T2
